GO term: regulation of mitochondrial membrane permeability
Species: Homo sapiens
Database: Gene Ontology annotations
Description: Any process that modulates the frequency, rate or extent of the passage or uptake of molecules by the mitochondrial membrane.
Identifier: GO:0046902
Synonyms: regulation of transport across mitochondrial membrane
Parent terms: is a regulation of membrane permeability
Child terms with annotated genes: positive regulation of mitochondrial membrane permeability (23); negative regulation of mitochondrial membrane permeability (15); regulation of mitochondrial outer membrane permeabilization involved in apoptotic signaling pathway (19); regulation of mitochondrial membrane permeability involved in apoptotic process (19); regulation of mitochondrial membrane permeability involved in programmed necrotic cell death (2)
Aspect: biological process
Evidence codes: IBA biological aspect of ancestor; IDA direct assay; IEA electronic annotation; IMP mutant phenotype; ISS sequence or structural similarity

Genes annotated directly (13):
- PMAIP1 (phorbol-12-myristate-13-acetate-induced protein 1): involved in, IDA PMID:14500711
- SLC25A4 (solute carrier family 25 member 4): involved in, ISS; IBA; IEA
- SLC25A6 (solute carrier family 25 member 6): involved in, IBA
- BNIP3 (BCL2 interacting protein 3): involved in, IDA PMID:10891486
- SLC25A31 (solute carrier family 25 member 31): involved in, ISS; IBA; IEA
- BAD (BCL2 associated agonist of cell death): involved in, IMP PMID:20700721
- STAT3 (signal transducer and activator of transcription 3): involved in, IEA
- BAK1 (BCL2 antagonist/killer 1): involved in, IDA PMID:21041309; IDA PMID:9843949
- BCL2L1 (BCL2 like 1): involved in, IDA PMID:9843949
- PPIF (peptidylprolyl isomerase F): involved in, IMP PMID:26387735; ISS; IEA
- SPG7 (SPG7 matrix AAA peptidase subunit, paraplegin): involved in, IMP PMID:26387735; IEA
- SLC25A5 (solute carrier family 25 member 5): involved in, ISS; IBA; IEA
- BCL2 (BCL2 apoptosis regulator): involved in, IEA; ISS PMID:9843949

Further genes annotated to more specific terms (37):
ACAA2, ALKBH7, ARHGAP11B, ATF2, BLOC1S2, BNIP3L, BOK, CAMK2A, CASP6, FZD9, GSK3A, GSK3B, HIP1R, HSPA1A, LRRK2, MIR17, MIR29A, MIR29B1, MIR29C, MPV17L, MTRNR2L5, MUL1, NAIF1, NOL3, PPM1K,
RHOT1, RHOT2, RTL10, SIVA1, SLC35F6, SLC9A1, STPG1, THEM4, TMEM102, TMEM14A, VDAC2, ZNF205
